Organism: Homo sapiens
Source: Rat Genome Database disease ontology annotations
Evidence codes: HEP high-throughput expression pattern; IAGP association of genotype and phenotype; IEP expression pattern

Genes annotated directly (26):
- ADA (adenosine deaminase): IEP PMID:8138195
- CAT (catalase): IEP PMID:8138195
- CDC73 (cell division cycle 73): disease progression, IEP PMID:27334641
- CDKN1A (cyclin dependent kinase inhibitor 1A): IEP PMID:15646812
- CHD4 (chromodomain helicase DNA binding protein 4): exacerbates, HEP PMID:33315534
- CTTN (cortactin): disease progression, IAGP PMID:18991334
- EGFR (epidermal growth factor receptor): disease progression, IEP PMID:22549618
- ERBB2 (erb-b2 receptor tyrosine kinase 2): disease progression, IEP PMID:22549618
- ERBB3 (erb-b2 receptor tyrosine kinase 3): disease progression, IEP PMID:22549618
- ERBB4 (erb-b2 receptor tyrosine kinase 4): disease progression, IEP PMID:22549618
- FOXL2 (forkhead box L2): exacerbates, IEP PMID:32517588
- GPX1 (glutathione peroxidase 1): disease progression, IAGP PMID:27188866; IEP PMID:28641905
- MAP2K4 (mitogen-activated protein kinase kinase 4): severity, IEP PMID:19513509
- MIR10A (microRNA 10a): severity, HEP PMID:35117730
- MIR136 (microRNA 136): IEP PMID:32014687
- MIR21 (microRNA 21): exacerbates, HEP PMID:35117730
- MIR31 (microRNA 31): disease progression, IEP PMID:29737563
- MLH1 (mutL homolog 1): disease progression, IEP PMID:23787767
- MMP2 (matrix metallopeptidase 2): IEP PMID:17786346
- MSH2 (mutS homolog 2): disease progression, IEP PMID:23787767
- NAT2 (N-acetyltransferase 2): susceptibility, IAGP PMID:16155914; IAGP PMID:19922706
- PLCG1 (phospholipase C gamma 1): ameliorates, IEP PMID:33466212
- PTGER2 (prostaglandin E receptor 2): disease progression, IEP PMID:26034388
- RELA (RELA proto-oncogene, NF-kB subunit): severity, IEP PMID:19513509
- XDH (xanthine dehydrogenase): IEP PMID:8138195
- XRCC1 (X-ray repair cross complementing 1): IAGP from ClinVar

Shown not to apply (1):
- GPX1 : no association, IAGP PMID:24074040

Disease: laryngeal squamous cell carcinoma
A laryngeal carcinoma that has material basis in squamous cells.
Identifier: DOID:2876
Synonyms: epidermoid carcinoma of the larynx; squamous cell carcinoma of larynx
Parent terms: is a squamous cell carcinoma; is a laryngeal carcinoma
